Disease: spondyloepimetaphyseal dysplasia, Sponastrime type
Species: Danio rerio
Database: Alliance of Genome Resources disease annotations
Description: A spondyloepimetaphyseal dysplasia that is characterized by spondylar and nasal changes, with striations of the metaphyses that has material basis in autosomal recessive inheritance.
Identifier: DOID:5684
Synonyms: skeletal dysplasia with extra-skeletal manifestations; Sponastrime dysplasia; Spondylar and nasal alterations-striated metaphyses syndrome; Spondylar and nasal alterations with striated metaphyses; TONSL-related condition
Parent terms: is a autosomal recessive disease; is a spondyloepimetaphyseal dysplasia
Evidence codes: IEA electronic annotation

Associated genes (1):
- tonsl (tonsoku-like, DNA repair protein): implicated via orthology, IEA based on TONSL (Hsa)
